Organism: Mus musculus
Source: MSigDB 2026.2.Mm, Mammalian Phenotype Ontology

Members (23):
Wap, Agap2, Thrsp, B4galt1, Gpat4, Btn1a1, Csn2, Slc30a4, Xdh, Csn3, Lao1, Mfge8, Jchain, Xiap, Lalba, Dgat1, Igfbp7, Sprn, Plin2, Neurl1a, Afap1, Csn1s1, Ccr10

Gene list: MP_ABNORMAL_MILK_COMPOSITION
anomaly in one or more of the constituents of milk including protein, lipid, and/or mineral content or in the appearance of milk
Exact source: MP:0004047
